MP_DECREASED_SUSCEPTIBILITY_TO_ORTERVIRALES_INFECTION
Mus musculus, MSigDB 2026.2.Mm, Mammalian Phenotype Ontology

decrease in the likelihood that an organism will develop ill effects from infection with an Ortervirales virus or from components of or toxins produced by a virus from this Order

Exact source: MP:0020920

Members (9):
Apobec3, Ccr5, Cxcr4, Ddit3, Gab2, Grb2, H2-Ob, Mst1r, Zfp639
